# response to biphenyl

Organism: Homo sapiens
Source: Gene Ontology annotations
Aspect: biological process
Evidence codes: IEA electronic annotation

Any process that results in a change in state or activity of a cell or an organism (in terms of movement, secretion, enzyme production, gene expression, etc.) as a result of a biphenyl stimulus.

Genes annotated directly (3):
- SRD5A2 (steroid 5 alpha-reductase 2): involved in, IEA
- CALR (calreticulin): involved in, IEA
- SQLE (squalene epoxidase): involved in, IEA

Identifier: GO:1904614
Parent terms: is a response to chemical
